GO term: leukocyte tethering or rolling
Species: Gallus gallus
Database: Gene Ontology annotations
Description: Transient adhesive interactions between leukocytes and endothelial cells lining blood vessels. Carbohydrates on circulating leukocytes bind selectins on the vessel wall causing the leukocytes to slow down and roll along the inner surface of the vessel wall. During this rolling motion, transitory bonds are formed and broken between selectins and their ligands. Typically the first step in cellular extravasation (the movement of leukocytes out of the circulatory system, towards the site of tissue damage or infection).
Identifier: GO:0050901
Parent terms: is a leukocyte adhesion to vascular endothelial cell; part of cellular extravasation
Aspect: biological process
Evidence codes: IBA biological aspect of ancestor; IEA electronic annotation

Genes annotated directly: involved in, IEA (6):
ADD2, GCNT1, ITGA4, ITGB1, JAM2, LOC107049666

Genes annotated directly: involved in, IBA (5):
- A0A8V0X690
- MADCAM1 (mucosal vascular addressin cell adhesion molecule 1)
- PODXL2 (podocalyxin like 2)
- SELE (selectin E)
- SELP (selectin P)
